transferrin receptor activity
Sus scrofa, Gene Ontology annotations

Combining selectively with transferrin, and delivering transferrin into the cell via endocytosis. Transferrin is a major iron carrier protein in vertebrates.

Identifier: GO:0004998
Parent terms: is a cargo receptor activity
Aspect: molecular function
Evidence codes: IBA biological aspect of ancestor; IEA electronic annotation; ISS sequence or structural similarity

Genes annotated directly (2):
- TFRC (transferrin receptor): enables, IEA; IBA; ISS
- TFR2 (transferrin receptor 2): enables, IEA; IBA
